Organism: Schizosaccharomyces pombe
Source: PomBase single-locus phenotype annotations

Genes whose perturbation gives this phenotype (1):
- efr3 (protein efr3): efr3delta (deletion, microscopy) PMID:28784611

Further genes annotated to more specific terms (23):
- ppr4 (translation regulator Ppr4)
- msy2 (MS ion channel protein 2)
- its3 (1-phosphatidylinositol-4-phosphate 5-kinase)
- spk1 (MAP kinase Spk1)
- ptn1 (phosphatidylinositol-3,4,5-trisphosphate3-phosphatase Ptn1)
- cfr1 (CHS5-like protein Cfr1)
- duc1 (protein duc1)
- tcb3 (tricalbin)
- pdr16 (sec14 family protein)
- spo20 (phosphatidylinositol/phosphatidylcholine transfer protein Spo20)
- end4 (clathrin adaptor End4)
- tcb1 (tricalbin, C2 domain protein (phospholipid binding) ER-plasma membrane tethering protein Tcb1)
- spo14 (GDP/GTP exchange factor Spo14)
- ppr3 (PPR repeat-containing protein Ppr3)
- hal4 (serine/threonine protein kinase Hal4)
- ppr6 (PPR-repeat protein ppr6)
- stt4 (1-phosphatidylinositol 4-kinase Stt4)
- dni1 (tetraspan protein, claudin Dni1)
- pil1 (lipid binding protein Pil1)
- inp53 (inositol polyphosphate phosphatase)
- ppr10 (protein Ppr10)
- lsb6 (1-phosphatidylinositol 4-kinase Lsb6)
- pik1 (1-phosphatidylinositol 4-kinase Pik1)

Phenotype: abnormal plasma membrane during vegetative growth
A physical cellular phenotype observed in the vegetative growth phase of the life cycle in which the position, morphology, or physical characteristics of all or part of the plasma membrane is abnormal.
Identifier: FYPO:0003278
Parent terms: is a abnormal subcellular component during vegetative growth
Child terms with annotated genes: abnormal plasma membrane morphology during vegetative growth (4); excess plasma membrane present (3); increased protein level in plasma membrane (2); decreased phosphatidylinositol phosphate level in plasma membrane (8); abnormal plasma membrane potential (1); increased phosphatidylinositol-3,4,5-trisphosphate level in plasma membrane (1); increased phosphatidylinositol-4,5-bisphosphate level in plasma membrane (3); decreased plasma membrane hypoosmotic expansion during vegetative growth (4)
